ZNF317 (zinc finger protein 317)
Homo sapiens, ChIP-Atlas target genes

Method: ChIP-seq peaks within 1 kb of the transcription start site, averaged over public experiments; at most 1,000 genes are listed

Genes ranked by mean peak score (1000):
NPAS4, FAM13A, TRMT5, SLC38A6, XKR7, BSDC1, RABGAP1, ARHGAP39, IQSEC3, DQX1, TMEM138, CYB561A3, INSM2, GRPEL2, BLM, EPB41L2, CELSR3, DNAJC21, HTR5A, RAB37, L1CAM, NFXL1, ELP1, ABITRAM, VPS39,
OSBPL6, MTRNR2L2, RANBP3, GLRA1, CEP57, CAAP1, TMEM231, CPLX2, ZNF34, CHGB, BARHL1, ENPP3, ARRB2, HLA-E, PKLR, MTRNR2L8, SNX10, GLB1L2, ABT1, GLTPD2, AQP7, WDTC1, EPHA10, PARP4, HPCA,
ABCC6, TOX4, RAB2B, SNAP25, MAPK8IP2, GDAP1L1, USP49, INTS5, MRPL44, FICD, CLDN4, LHFPL5, STX16, CDIP1, MED23, CDH12, IPO4, OR6A2, TLCD4, UGT2B4, NOCT, B3GAT3, NOAZFP, PSMF1, IRF9,
TAF11, UFL1, SLC39A3, RFX5, KANSL3, RABGGTA, SST, RPS7, KDM3A, PGM2, REM2, KLHL20, CHRM4, RPS13, FGA, NUF2, NMT2, ARHGAP45, SARAF, CDK5RAP1, DCP1A, DEFB1, PLEKHM3, VGF, SLC7A6OS,
PRMT7, DNAJC6, TIPARP, TMEM181, ADO, DTD2, CTTN, NPPB, SCGN, PTPRN, TATDN3, NSL1, HEMK2, CYB5R4, PEX3, ADAT2, TIGD1, EIF4E2, GPATCH2L, NRL, DCAF11, RITA1, DDX54, TMEM140, EVI5,
STARD4, PMS2, AIMP2, BAIAP2, SAR1A, POLR2J3, CCDC88A, GTF3C3, KATNA1, FAM227B, DTWD1, MMP24, SLC12A5, NME1-NME2, NME1, NEURL2, CTSA, MTF2, AAR2, LRRC59, HES3, SNRPB, MTIF2, PCNA, DDX1,
PGBD5, SRRM3, RHBDD3, EWSR1, EIF2B3, DPY19L4, H4C12, RSPH3, GTF2H2C_2, SCAND1, POLR3E, CFLAR, CDCA7, INTS12, GSTCD, SLC25A21, RPS10-NUDT3, RPS10, RBM28, PELI1, COPS7B, LEMD3, ABCA3, MS4A5, SNRPB2,
TACO1, CCNC, SCFD1, VWC2L, SVOP, ANKRD36, SPOP, CCS, CCDC87, PSMD3, CASC3, TMEM242, DUSP10, STAT3, SHPRH, CDK8, TINF2, ANK1, GTF2H2C, DPY30, MOB4, XRCC5, UBE2Q1, MARCHF4, CMTR2,
UGGT1, HSPE1-MOB4, HSPE1, HSPD1, AATF, MPHOSPH6, JDP2, OGDHL, WDR36, ATR, ZCCHC3, UNC80, STMN3, EFNB1, TMA16, RMND5A, CEP295, AARS2, WDR11, RAB5IF, OPA1, CHCHD5, TBC1D13, PRMT5, GTF2H2,
ZNF337, SAYSD1, DDX18, CHD1, HECTD1, WTAP, SOD2, GOT2, NECAP2, USP37, CNOT9, IKZF3, FRG1, ANKRD36C, NHLRC1, EFTUD2, CPPED1, DNAAF19, GINS1, SEC14L1, HEATR5A, TRIP4, CCNL1, MIA2, NUP107,
EAPP, SF3B6, FAM228B, NRSN1, AP3B2, MFF, FITM2, ZNF461, NTSR2, NDUFAF5, HDAC2, ESF1, STX18, FRA10AC1, LDHA, LTV1, MDP1, ECSIT, SIX4, DHRS4, GLRX, RPL37, NAGK, ARL6IP1, METTL9,
CSTF1, AURKA, GCFC2, NFE2L2, THG1L, THUMPD1, NOC3L, LOC112694756, FANCL, COPS8, CCDC92B, NUCLEOLIN, FRMD3, LDAH, E2F6, SMIM26, THOC3, NUP54, MNAT1, MBNL2, EDEM2, RBM45, NOL11, DRG2, BAG3,
RABIF, MRPS18C, HELQ, CRLS1, PDE4C, ODC1, RPL27, PPP1R3C, PMVK, CPNE4, ZNF292, FAM133B, RPS15A, SLC30A6, OPA3, NDUFS7, MRPL58, MIPOL1, SEC23A, BRMS1L, G6PC3, TMC7, SSBP1, NID1, COG7,
TMEM101, RANBP2, MRPL39, TPH2, ZNF165, TBL3, IST1, HDAC4, TEFM, TOB2, TMEM87A, RRN3, GANC, STAT1, DUS2, DDX28, CUL7, MTERF1, USPL1, HMGB1, DR1, AIP, SPNS1, PNPO, NUBP1,
RNASEH1, COX16, NDUFAF1, OSBPL8, NDUFC2-KCTD14, NDUFC2, ERICH4, ATP5MJ, NSUN5, G2E3, PPP1R3D, POLR2C, MRPL3, FAM217B, AURKAIP1, SMARCD2, TMEM230, RNF149, SNX17, RBBP5, PHOSPHO2, GRM1, EIF2B4, CFAP210, TSEN54,
TRPC4AP, CBFA2T2, CASKIN2, NAT8, MARCHF7, POFUT3, EIF2S2, TRMT6, SNRNP35, RPL5, MCM8, MRPS23, F7, N4BP2L2, ARMC8, AP3S2, EIF2D, ITFG2, WASHC1, USP15, THTPA, RWDD1, FOXN2, TBC1D19, ACTR3,
HM13, ACP5, SGF29, ARK2N, CTNNB1, ZC3H6, KRR1, TSFM, VRK2, RIF1, RIN1, PARL, ZNF23, SLC35A3, FUS, MRPL38, TMEM186, TM9SF1, SPRYD7, RPS15, RFC1, PMM2, NBPF1, MRPL16, MINDY1,
DNMT3A, ATIC, KCTD5, FITM1, ESCO1, SCAMP5, VTA1, NMBR, WNK1, MARS2, DCAF10, COMMD2, ALG1, TCIRG1, RAD54L2, PREPL, CCDC107, CAMKMT, EBAG9, DAXX, ARL14EP, NOL7, MRTFB, UQCC6, ZSCAN12,
RBM12, H4C11, CPNE1, ANKRD34C, PDE1C, FAN1, CHRNA1, ABCF1, ANKRD46, RTEL1, PIK3R3, SURF6, PRPF18, PALB2, DCTN5, CRH, DYNLT2, PRR13, ERMARD, DDX19A, ZNG1E, ZNG1C, C14orf119, ACIN1, SF3A3,
DHX8, CDC27, MTRFR, STK4, RUSF1, ROMO1, NFS1, HEXA, WDR74, GFM1, PTPRS, PLS1, LATS1, ATXN2L, TOP3B, GBP3, YARS1, S100PBP, PLAC8, PET117, KAT14, ZKSCAN2, LUC7L, TDP2, SEC62,
EIF3B, C10orf88, ACOT13, USP40, PPIL3, NIF3L1, RMND1, GSTA4, DCPH1, MITD1, EPM2A, CFL2, ZMPSTE24, RTTN, C6orf89, SLBP, TCFL5, SCAF11, DHRS4L2, BECN1, SNRPD1, RPL37A, MRPL19, GINS3, WDR35,
ABHD12, ZNF76, INTS4, IFT38, ZFP1, ARSB, KDM8, MRM3, GLOD4, DCP1B, SLC9B1, PABPN1, FBXO17, COMMD1, CCT4, RTN4, NUS1, ZNF451, SAAL1, RPS3A, NANP, CCM2, TMEM14A, RETSAT, SLC44A1,
C17orf75, RPL38, GOPC, ESYT3, RPL10A, OXA1L, NGDN, ALKBH3, ZNF212, WASHC2C, TNS1, OSGEPL1, UCHL5, RO60, MXD1, LMCD1, FAM149B1, ECD, DMAP1, TMEM18, KIFC1, CWC25, USP4, UQCC1, PSME3,
NAT1, RMDN2, PKP4, MRPS35, ZNF3, ZBTB9, TM4SF5, LRP6, FOLR3, EID2, CKLF-CMTM1, CKLF, RAD50, NHEJ1, GID8, DSTYK, DIDO1, ACAT2, LOC389831, E2F5, GDAP1, FNTA, ENDOV, ACYP2, RPGRIP1L,
PRKDC, MRPS31, MCM4, IFNAR1, FTO, TMEM222, PMS1, ORMDL1, HPR, CILK1, ZNF180, ZCCHC4, PYGB, PSMD9, HPD, CDC73, MRPL40, HIRA, AVPI1, ARHGEF12, ZSCAN9, TUBGCP3, THUMPD2, SRSF1, CYP20A1,
CNTRL, CCDC83, C5, AGMAT, U2SURP, TNFRSF21, TMEM170A, MYH7B, GSS, ZC3H15, RBBP9, NOL3, CHGA, ATP5F1E, ZBTB45, MPHOSPH10, MCEE, MANBAL, HAUS4, WDR89, RNF130, NFKBIA, NABP1, POLR1H, MFAP3,
FAM114A2, TBC1D23, RBM18, NFATC3, MRRF, TMX3, SMARCAL1, SEZ6, PRRC2A, PPP6C, LOC110384692, CCDC102B, C4B_2, C4B, C4A, RNF43, EFCAB13, CTH, CENPA, TRAPPC6B, NAA20, METTL8, DCAF17, BCL2L2-PABPN1, BCL2L2,
APOM, STT3B, EXOSC6, CRY2, WDFY1, SLC25A10, PEX6, LONP2, COPS7A, ABCC11, THUMPD3, PSMD12, PSMB5, KIF16B, KIAA1958, GCA, TSLIG3B, ERCC5, HSDL2-AS1, RBSN, POLE4, DDX19B, ARIH1, ZFP64, ZC3H7A,
TRIM74, SLC45A4, NDUFS3, KPNB1, KBTBD4, FAM177A1, CPQ, CCAR2, UBFD1, NOP9, EARS2, DHRS1, TMEM14B, RIOK1, DHX40, CAGE1, ARID3B, ANKS1A, TAB1, PSMD8, PSMD7, PIGU, FAM8A1, ZNF184, VPS33A,
RAMAC, ANGPTL8, RSL1D1, GEMIN2, CYCS, STEAP1, NAGA, ZNF286A, THBS4, SRP54, OLA1, MTX3, HBQ1, ELN, AHI1, ZNF219, STRAP, PTHLH, COXFA4, GPR6, RNMT, PNPT1, PDE11A, KCNK12, MIMS1,
DBI, C2orf76, LTBR, KDM1A, VPS16, RUNDC3A, PCED1A, IPO13, INTS2, CBFB, TVP23B, SRSF11, LRRC40, AP1G2, SYP, MRPL1, MST1, E2F3, CAMLG, TXNDC9, TCAIM, RPS29, PDHB, OPRM1, EIF5B,
BIRC6, CTNNBL1, BOD1L1, ANKAR, TOMM22, PAQR4, NET1, MRPL45, AHCY, POLR1B, GPR158, ERLEC1, DCAF8, ASB3, AGBL3, PRICKLE4, PPP4R3B, FRS3, AARS1, TPRKB, CEBPZ, BMS1, SRCAP, NCOA3, MKLN1,
LOC730183, CUL5, CCDC59, ATP5MC2, XRRA1, SPCS2, FANCD2, EIF1AD, BNIP1, BANF1, IFT56, TRDMT1, RPL31, NDUFA6, GOSR2, AKR1A1, ZNF391, AMZ2, SEC13, NGEF, MRPS33, KCTD7, GARS1, TCTN3, PLK3,
MRPS22, IL15RA, ERCC4, ATAD2B, VIRMA, USP53, TOR1AIP1, SNAP47, MRPL53, JMJD4, ITPK1, FEM1C, ACTL6B, ZNF460, ZBTB38, SULT1A4, SULT1A3, RBL1, WFDC3, TTL, PBLD, HNRNPH3, GPN1, DNTTIP1, CCDC121,
TPD52L2, SLC33A1, PIGO, PCNX4, NOB1, HNRNPDL, HIBCH, GALK2, ENOPH1, COPS2, CNPY3, MRPL21, IGHMBP2, EPB41L4B, CEP192, TBC1D15, SPAG4, SGTA, PAIP2, FDXACB1, CFAP68, ZBTB40, PAXBP1, OXSM, NGLY1,
MSL2, FBXO33, DNAJC22, CHD8, ACAD9, ABCB6, EPRS1, DIAPH1, ANKEF1, AKAP10, SRSF6, PUS10, PEX13, CCDC43, ZNF428, TTC31, MFSD1, KIAA1586, COCH, CDK5RAP3, CCDC142, VNN3P, TNKS2, RNF14, PTP4A2,
MBIP, KNL1, FBXL17, EXOC2, TRAF6, RAG1, PFDN4, MTX2, LZTR1, LLPH, DHDDS, THOC5, TMT1B, KAT5, EPS8, EMC9, ARHGAP29, TSPAN10, PTCD3, POLR1A, NPLOC4, IDH3B, CCDC138, TAF3, SLC25A51,
RAB18, POLR3D, SACK1D, DPP9, CRB1, ZER1, RPF2, AKAP1, PSMC4, PGGT1B, MAN2C1, DDX56, ADPRS, USP30, TRAK2, STRADB, STAM2, RPS20, NFU1, CSE1L, COX18, UTP3, TOMM5, SAR1B, MAZ,
BRF2, BPHL, BIRC5, SRSF2, NOP14, MFSD11, GZF1, GRK4, SPHK1, SMG8, SDR39U1, RAB14, MED31, GSN, C17orf100, BUD13, BLOC1S5, ASNSD1, ASDURF, ALG10B, UST, NR1H3, MCOLN1, CLEC16A, ACP2,
SKIC2, SETD6, RPGRIP1, NXT1, NELFE, ISOC1, GPHRB, DNAJC9, ADAM17, TTC32, SNF8, IMPDH2, EIF3M, APMAP, UBR2, IQCH, HMGCR, FBXW2, ATP5MC3, AAGAB, ZNF501, ZNF2, TMEM248, METTL1, KCTD13
